Organism: Arabidopsis thaliana
Source: Gene Ontology annotations
Aspect: biological process
Evidence codes: IBA biological aspect of ancestor; IMP mutant phenotype

Genes annotated directly (2):
- MYB108 (myb domain protein 108): acts upstream of or within, IMP PMID:31345954
- ARF17 (auxin response factor 17): acts upstream of or within, IMP PMID:31345954 | involved in, IBA

GO term: positive regulation of anther dehiscence
Any process that activates or increases the frequency, rate or extent of anther dehiscence.
Identifier: GO:0120195
Parent terms: is a regulation of anther dehiscence; is a positive regulation of reproductive process
Regulates: positively regulates anther dehiscence
